Organism: Homo sapiens
Source: miEAA, NPInter mature

microRNAs (8):
- hsa-miR-449a
- hsa-miR-518c-3p
- hsa-miR-3175
- hsa-miR-34a-3p
- hsa-miR-34c-3p
- hsa-miR-3150a-3p
- hsa-miR-449b-3p
- hsa-miR-483-3p

microRNA set: TMEM59L
